microRNA set: RNA polymerase III type 3 promoter sequence-specific DNA binding (GO:0001006)
Species: Mus musculus
Database: miEAA, GO Annotations indirect mature

microRNAs (13):
mmu-miR-467f, mmu-miR-9-5p, mmu-miR-370-3p, mmu-miR-669c-3p, mmu-miR-466f-3p, mmu-miR-666-3p, mmu-miR-7055-3p, mmu-miR-99b-5p, mmu-miR-188-5p, mmu-miR-3470a, mmu-miR-466q, mmu-miR-7013-3p, mmu-miR-15a-5p
